psoriasis 2
Xenopus laevis, Alliance of Genome Resources disease annotations

A psoriasis that has material basis in heterozygous mutation in the CARD14 gene on chromosome 17q25.

Identifier: DOID:0080475
Synonyms: Psoriasis Susceptibility 2; PSORS2
Parent terms: is a psoriasis
Evidence codes: IEA electronic annotation

Associated genes (1):
- card14.L (caspase recruitment domain family member 14 L homeolog): implicated via orthology, IEA based on CARD14 (Hsa)
